Organism: Mus musculus
Source: MSigDB 2026.2.Mm, WikiPathways

Members (49):
- Azin1 (antizyme inhibitor 1)
- Bmal1 (basic helix-loop-helix ARNT like 1)
- Btg1 (BTG anti-proliferation factor 1)
- Cbx3 (chromobox 3)
- Cebpb (CCAAT/enhancer binding protein beta)
- Cldn5 (claudin 5)
- Clock (clock circadian regulator)
- Cry1 (cryptochrome circadian regulator 1)
- Cry2 (cryptochrome circadian regulator 2)
- Dazap2 (DAZ associated protein 2)
- Dnaja1 (DnaJ heat shock protein family (Hsp40) member A1)
- Eif4g2 (eukaryotic translation initiation factor 4, gamma 2)
- Erc2 (ELKS/RAB6-interacting/CAST family member 2)
- Etv6 (ets variant 6)
- G0s2 (G0/G1 switch gene 2)
- Gfra1 (glial cell line derived neurotrophic factor family receptor alpha 1)
- Gstm3 (glutathione S-transferase, mu 3)
- Gstp2 (glutathione S-transferase, pi 2)
- H2-DMa (histocompatibility 2, class II, locus DMa)
- H2bc15 (H2B clustered histone 15)
- Herpud1 (homocysteine-inducible, endoplasmic reticulum stress-inducible, ubiquitin-like domain member 1)
- Hspa8 (heat shock protein family A (Hsp70) member 8)
- Idi1 (isopentenyl-diphosphate delta isomerase)
- Klf9 (Kruppel-like transcription factor 9)
- Myf6 (myogenic factor 6)
- Nckap1 (NCK-associated protein 1)
- Ncoa4 (nuclear receptor coactivator 4)
- Nr1d1 (nuclear receptor subfamily 1, group D, member 1)
- Nr1d2 (nuclear receptor subfamily 1, group D, member 2)
- Per1 (period circadian clock 1)
- Per2 (period circadian clock 2)
- Pigf (phosphatidylinositol glycan anchor biosynthesis, class F)
- Ppp1r3c (protein phosphatase 1, regulatory subunit 3C)
- Ppp2cb (protein phosphatase 2 (formerly 2A), catalytic subunit, beta isoform)
- Psma4 (proteasome subunit alpha 4)
- Pura (purine rich element binding protein A)
- Qki (quaking, KH domain containing RNA binding)
- Rbpms (RNA binding protein gene with multiple splicing)
- Sf3a3 (splicing factor 3a, subunit 3)
- Stbd1 (starch binding domain 1)
- Sumo1 (small ubiquitin-like modifier 1)
- Sumo3 (small ubiquitin-like modifier 3)
- Tab2 (TGF-beta activated kinase 1/MAP3K7 binding protein 2)
- Tob1 (transducer of ErbB-2.1)
- Tubb4a (tubulin, beta 4A class IVA)
- Ucp3 (uncoupling protein 3 (mitochondrial, proton carrier))
- Ugp2 (UDP-glucose pyrophosphorylase 2)
- Vapa (vesicle-associated membrane protein, associated protein A)
- Zfr (zinc finger RNA binding protein)

Set: WP_EXERCISE_INDUCED_CIRCADIAN_REGULATION
Exercise induced circadian regulation
Exact source: WP544
